EBC1
Homo sapiens, Harmonizome dataset CCLE Cell Line Gene Expression Profiles

A immortal human cell line cell that has the characteristics: Human lung squamous cell carcinoma cell line. TKG0481(Deposited from Tohoku Univ.). (Cell Line Ontology, CLO_0050039)

Set type: cell line
Association: gene-cell line associations by differential expression of gene across cell lines
Measurement: gene expression by microarray

High expression (354):
SLC30A6, THAP10, EIF3J, SPG11, BIRC6, IDS, GOLM2, ARHGAP11A, TTC27, IFT22, PMPCB, ACAD10, MFAP1, TCHP, TRMT61B, RINT1, CPSF4, TIMM21, MYH16, AKAP3, MCM7, PNPLA8, TMEM185A, NME5, PSMA3,
SMIM2-AS1, LRRC46, ACAD9, ARPC1A, PSMC2, FRMD5, SMURF1, NCBP3, DUS4L, CENPS, POLR2J, ST7, MNS1, TSLIG3A, SLC4A1AP, PDAP1, CIMIP2C, SPATA33, NUP37, WDR35, COPS6, FAM185A, ZNF19, ARMC10, RFC5,
USP10, MET, VPS50, DPY30, DISP2, DGKG, ZKSCAN5, ALKBH4, BAIAP2L1, C9orf43, ORC5, GTF3C2, SHC4, NIPA2, CFAP69, MEPCE, ACD, TRIP13, ATG16L1, COG4, TUBGCP5, UNG, CD163L1, SH2D3A, RELCH,
LOC100506713, C12orf43, EID1, CENPO, ARPP19, CBLL1, CEP152, PPM1G, SYPL1, CTDSPL2, IQCH, MTFMT, MCM8, BUD13, TES, SELENOH, CIAPIN1, SLC41A3, CAPZA2, GTPBP10, WWP2, FAN1, SETD3, RAB35, LCA5L,
RTTN, FIS1, CYFIP1, WDR31, TAF6, F8, WDR76, LRRIQ3, CLMB, TMEM71, SLC25A13, POP7, DNAJC2, COQ5, KCNJ5-AS1, SLC7A6OS, PIGX, LSM4, ANAPC7, AAGAB, SUPT7L, RBKS, NOC4L, LMLN, ESPN,
POP5, DYNLT2B, ZBED8L, RPS6KA4, ALG10, ST7-AS1, MNAT1, TRIP4, STAG1, DPY19L2P3, CSKMT, JKAMP, ANKRD22, RRP7A, ADAT1, CENPN, UBXN4, ACAD8, PSMD1, RSPRY1, TCTN1, POLA2, TRMT5, TMEM87A, LOC100505932,
BCAP29, KAT5, PCLAF, CALB2, CEP290, LCLAT1, ATRAID, ZPLD1, DNAI4, DLD, EMC8, FOXM1, KRIT1, CETN2, ATP6V0D1, PSMD9, SFR1, PFN4, RIBC2, THAP5, SLFN13, THAP6, GPN1, CAV2, SDHAF3,
ANXA7, PATL1, ULBP3, ENOPH1, IFT38, DNAAF3, MRPL36, POLR3F, CFAP54, KRTAP4-1, DNAAF4, KIAA0825, SOCS6, RASA1, NUP160, ZNF277, TRMT112, POLR3B, LSG1, RNF32, CNDP2, ACOT11, AGFG2, PUS7, PEX16,
PLXNA4, PIGW, HCG4, ZNF655, VPS29, DDX19A, FOSL1, POLR2C, MTERF1, ANKEF1, DAAM1, LMTK2, DMXL2, CMTM1, SNAPC5, PCYT1A, ARHGAP5-AS1, KARS1, FLJ37201, SETD6, PUS1, OGFOD2, DIS3L2, CATSPERZ, NIP7,
CAB39, PPP1R35, LOC100506172, MARK2, ATP5MF, HAS1, TAS2R14, C11ORF48, DDX11, SNX17, NAGS, CYSRT1, ZNHIT1, SDSL, CENPM, RNLS, ZNHIT2, LDAH, WDR53, GIN1, CRP, DDX51, PSMA6, UBE3A, CDCA5,
IRAK1, KLHL4, PRORP, CCNQ, LOC257396, DNAH2, ANKIB1, INTS14, FAM111B, NDUFS6, SELENOI, ITFG2, RHOF, NDUFA12, LOC100505570, DNMBP, YIPF4, BABAM2, MIGA2, LZIC, TAF6L, HELLS, IFRD1, SFSWAP, EMG1,
GPR22, STEAP1, ESRRA, CHEK1, H2AJ, SEM1, LOC100506083, AADAC, CEP250, C3orf52, SLC26A7, DDX47, RFC2, STN1, LOC100652770, HBEGF, LRAT, CIAO2B, EIF2B1, MLKL, MLYCD, B9D1, CEP63, TNFRSF11A, CAPS2,
POLQ, ATP1A1-AS1, PSME3IP1, BUD31, TRAPPC14, CTDP1, RAB10, SURF2, ELK3, LOC152225, ATR, SCYL2, MTMR10, KLHL21, KNTC1, FBXO15, TMEM259, CDK17, NFRKB, NCAPD3, THBS4, ZWILCH, ZSCAN25, DNTTIP1, DHX38,
GINS2, LPCAT3, NAE1, GNB2, ARL14, DDX54, TBCCD1, VTI1B, MAPK13, HPF1, NAA40, IFFO2, RAD52, SLC12A9, PYCR3, PRPF19, CDC42EP2, PEX1, KLF10, MROH1, EP400, TRIM56, CFAP43, GPAT3, PAK1,
PCNX4, ZNF407, RANGAP1, XDH

Low expression (167):
NDUFA13, CFAP97, SBF1, POLM, PPP6R2, HSD17B2, CEND1, FBXL12, CCDC127, PLXNB2, ARMCX5, GNB1, RBP2, CDKL3, RNASE1, SCARB1, WFDC10B, MAU2, MC1R, CACNA1F, C2orf80, FMNL3, GRAMD1A, SEPTIN4, KDM3A,
LOC100506274, THBS2, LOC100286922, PCDHB11, SHC2, LOC100128653, IFNA21, ENTREP3, PRMT6, TULP4, SNUPN, KCNA6, SLC22A13, UPP2, LOC151760, FLACC1, TIPE1, ITGAD, ICOS, CDKL5, IL17RA, FLJ35816, ZNF337, ABCA6, MAGED2,
IQSEC1, MAPK12, SLC27A1, KLK13, FAM217A, MIA3, PNRC1, PDCD6, LINC00294, SERGEF, RCVRN, LOC93622, RAB40B, DYRK2, SOX12, ATP10B, CCL2, LOC648987, HSD11B1L, LYSMD1, IDH2, MYLK4, PCBP1, FAM168B, FOXN3,
DHX40, C11orf58, BABAM1, LOC100506358, FLOT1, SLC38A11, TM2D3, SEC16B, MEOX2, CT83, RHOQ, AMOT, DYRK3, FXYD6, ATP13A1, NHEG1, NREP, TOP2B, DIRC1, ASB1, BRWD1, TSNAX, RPS6, ZNF564, TMEM161A,
LRRTM1, HTR1B, HTR1F, SEC23A, FOXH1, SNX20, TLN1, WDR45, HEPACAM2, CHAC1, WDR26, FAM47C, F13A1, APOBEC3B, DNASE2B, PDCD4, POGK, LRRC75B, MDH1, NOP53, SLC26A9, CARMIL3, CDC37L1, FBXL17, SLC18A3,
SCUBE2, CREB3L2, TNFSF12, MIR9-1HG, BCL2L13, GPR12, FAM171B, TYRP1, GLDN, FHIP2A, DCAF6, ZBED1, BHMT, FSTL4, CAPZA3, NADK, ARNT, DEFB125, FLJ41757, NDUFA3, RASSF10, TMEM115, PGLS, TRAF5, IL21,
PNPLA7, ADA, SCAMP3, SCGN, NEK3, CSN1S2AP, AGO4, NXF5, SLC35A4, CIB4, GPRASP1, LOC100130691, TIMM29, LOC90834, ANKRD10, ADAM3A, SUGP1
